GO term: extracellular matrix structural constituent conferring tensile strength
Species: Homo sapiens
Database: Gene Ontology annotations
Description: A constituent of the extracellular matrix that enables the matrix to resist longitudinal stress.
Identifier: GO:0030020
Parent terms: is a extracellular matrix structural constituent
Aspect: molecular function
Evidence codes: HDA high-throughput direct assay; IBA biological aspect of ancestor; IC inferred by curator; IMP mutant phenotype; ISS sequence or structural similarity; NAS non-traceable author statement; RCA reviewed computational analysis

Genes annotated directly (42):
- COL4A1 (collagen type IV alpha 1 chain): enables, IMP PMID:16107487; HDA (occurs in bone marrow) PMID:28344315; IBA; RCA (occurs in vein endothelial cell) PMID:23979707; 6 more
- COL4A4 (collagen type IV alpha 4 chain): enables, IBA; RCA (occurs in colon) PMID:25037231
- COL4A6 (collagen type IV alpha 6 chain): enables, HDA (occurs in bone marrow) PMID:28344315; IBA; RCA (occurs in colon) PMID:25037231; RCA (occurs in omentum) PMID:28675934
- COL17A1 (collagen type XVII alpha 1 chain): enables, HDA (occurs in bone marrow) PMID:28344315; IBA; RCA (occurs in colon) PMID:25037231
- COL8A2 (collagen type VIII alpha 2 chain): enables, IBA; RCA (occurs in ascending aorta) PMID:20551380; RCA (occurs in colon) PMID:25037231; RCA (occurs in omentum) PMID:28675934
- COL9A2 (collagen type IX alpha 2 chain): enables, IC PMID:8660302; IBA; RCA (occurs in colon) PMID:25037231
- COL15A1 (collagen type XV alpha 1 chain): enables, ISS (occurs in heart left ventricle); IBA; RCA (occurs in ascending aorta) PMID:20551380; RCA (occurs in colon) PMID:25037231; 3 more
- COL6A5 (collagen type VI alpha 5 chain): enables, HDA (occurs in bone marrow) PMID:28344315; ISS (occurs in heart left ventricle); RCA (occurs in omentum) PMID:28675934
- COL6A2 (collagen type VI alpha 2 chain): enables, HDA (occurs in bone marrow) PMID:28344315; ISS (occurs in heart left ventricle); RCA (occurs in ascending aorta) PMID:20551380; RCA (occurs in colon) PMID:25037231; 4 more
- COL2A1 (collagen type II alpha 1 chain): enables, HDA (occurs in bone marrow) PMID:28344315; IC PMID:8660302; IBA; RCA (occurs in atrium auricular region; occurs in myocardium of atrium) PMID:27559042; 2 more
- COL25A1 (collagen type XXV alpha 1 chain): enables, RCA (occurs in colon) PMID:25037231
- COL18A1 (collagen type XVIII alpha 1 chain): enables, IBA; RCA (occurs in ascending aorta) PMID:20551380; RCA (occurs in vein endothelial cell) PMID:23979707; RCA (occurs in colon) PMID:25037231; 3 more
- COL28A1 (collagen type XXVIII alpha 1 chain): enables, IBA; RCA (occurs in colon) PMID:25037231; RCA (occurs in liver) PMID:25037231; RCA (occurs in atrium auricular region; occurs in myocardium of atrium) PMID:27559042; 1 more
- COL21A1 (collagen type XXI alpha 1 chain): enables, RCA (occurs in ascending aorta) PMID:20551380; RCA (occurs in colon) PMID:25037231; RCA (occurs in omentum) PMID:28675934
- COL4A2 (collagen type IV alpha 2 chain): enables, HDA (occurs in bone marrow) PMID:28344315; ISS (occurs in heart left ventricle); IBA; RCA (occurs in ascending aorta) PMID:20551380; 7 more
- COL5A2 (collagen type V alpha 2 chain): enables, HDA (occurs in bone marrow) PMID:28344315; IBA; RCA (occurs in colon) PMID:25037231; RCA (occurs in liver) PMID:25037231; 4 more
- COL3A1 (collagen type III alpha 1 chain): enables, HDA (occurs in bone marrow) PMID:28344315; IBA; RCA (occurs in colon) PMID:25037231; RCA (occurs in liver) PMID:25037231; 3 more
- COL14A1 (collagen type XIV alpha 1 chain): enables, ISS (occurs in heart left ventricle); RCA (occurs in ascending aorta) PMID:20551380; RCA (occurs in colon) PMID:25037231; RCA (occurs in liver) PMID:25037231; 2 more
- COL6A3 (collagen type VI alpha 3 chain): enables, ISS (occurs in heart left ventricle); RCA (occurs in ascending aorta) PMID:20551380; RCA (occurs in colon) PMID:25037231; RCA (occurs in liver) PMID:25037231; 3 more
- COL16A1 (collagen type XVI alpha 1 chain): enables, HDA (occurs in bone marrow) PMID:28344315; IBA; RCA (occurs in colon) PMID:25037231; RCA (occurs in liver) PMID:25037231; 3 more
- COL1A2 (collagen type I alpha 2 chain): enables, HDA (occurs in bone marrow) PMID:28344315; IBA; RCA (occurs in ascending aorta) PMID:20551380; RCA (occurs in colon) PMID:25037231; 4 more
- COL22A1 (collagen type XXII alpha 1 chain): enables, IBA
- COL9A1 (collagen type IX alpha 1 chain): enables, IC PMID:8660302; IBA; RCA (occurs in colon) PMID:25037231
- COL23A1 (collagen type XXIII alpha 1 chain): enables, IBA; RCA (occurs in colon) PMID:25037231
- COL5A1 (collagen type V alpha 1 chain): enables, HDA (occurs in bone marrow) PMID:28344315; IBA; RCA (occurs in ascending aorta) PMID:20551380; RCA (occurs in colon) PMID:25037231; 4 more
- COL11A1 (collagen type XI alpha 1 chain): enables, IBA; RCA (occurs in mesenchymal stem cell of the bone marrow; occurs in mesenchymal stem cell of adipose tissue) PMID:28327460; RCA (occurs in omentum; occurs in mammary gland) PMID:28675934
- COL11A2 (collagen type XI alpha 2 chain): enables, HDA (occurs in bone marrow) PMID:28344315; NAS PMID:7859284; NAS PMID:8838804; IBA; 1 more
- COL12A1 (collagen type XII alpha 1 chain): enables, NAS PMID:1427837; RCA (occurs in ascending aorta) PMID:20551380; RCA (occurs in vein endothelial cell) PMID:23979707; RCA (occurs in colon) PMID:25037231; 3 more
- COL27A1 (collagen type XXVII alpha 1 chain): enables, HDA (occurs in bone marrow) PMID:28344315; IBA
- COL9A3 (collagen type IX alpha 3 chain): enables, IC PMID:8660302; IBA; RCA (occurs in colon) PMID:25037231
- COL7A1 (collagen type VII alpha 1 chain): enables, HDA (occurs in bone marrow) PMID:28344315; ISS (occurs in heart left ventricle); IBA; RCA (occurs in colon) PMID:25037231; 2 more
- COL4A3 (collagen type IV alpha 3 chain): enables, HDA (occurs in bone marrow) PMID:28344315; IBA; RCA (occurs in colon) PMID:25037231; RCA (occurs in liver) PMID:25037231; 1 more
- COL13A1 (collagen type XIII alpha 1 chain): enables, IBA; RCA (occurs in colon) PMID:25037231; RCA (occurs in omentum) PMID:28675934
- COL1A1 (collagen type I alpha 1 chain): enables, HDA (occurs in bone marrow) PMID:28344315; RCA (occurs in ascending aorta) PMID:20551380; RCA (occurs in colon) PMID:25037231; RCA (occurs in liver) PMID:25037231; 3 more
- COL5A3 (collagen type V alpha 3 chain): enables, HDA (occurs in bone marrow) PMID:28344315; IBA; RCA (occurs in atrium auricular region; occurs in myocardium of atrium) PMID:27559042; RCA (occurs in omentum; occurs in mammary gland) PMID:28675934
- COL4A5 (collagen type IV alpha 5 chain): enables, HDA (occurs in bone marrow) PMID:28344315; IBA; RCA (occurs in omentum) PMID:28675934
- COL19A1 (collagen type XIX alpha 1 chain): enables, IBA; RCA (occurs in colon) PMID:25037231
- COL6A6 (collagen type VI alpha 6 chain): enables, RCA (occurs in liver) PMID:25037231; RCA (occurs in atrium auricular region; occurs in myocardium of atrium) PMID:27559042; RCA (occurs in omentum; occurs in mammary gland) PMID:28675934
- COL8A1 (collagen type VIII alpha 1 chain): enables, IBA; RCA (occurs in ascending aorta) PMID:20551380; RCA (occurs in vein endothelial cell) PMID:23979707; RCA (occurs in colon) PMID:25037231; 4 more
- COL24A1 (collagen type XXIV alpha 1 chain): enables, IBA; RCA (occurs in liver) PMID:25037231; RCA (occurs in omentum) PMID:28675934
- COL10A1 (collagen type X alpha 1 chain): enables, HDA (occurs in bone marrow) PMID:28344315; IBA; RCA (occurs in colon) PMID:25037231; RCA (occurs in liver) PMID:25037231
- COL6A1 (collagen type VI alpha 1 chain): enables, ISS (occurs in heart left ventricle); RCA (occurs in ascending aorta) PMID:20551380; RCA (occurs in colon) PMID:25037231; RCA (occurs in liver) PMID:25037231; 3 more

Complexes and other annotated entities (2):
- Collagen type II trimer: enables, NAS PMID:30464261
- Collagen type IX trimer: enables, NAS PMID:27897211
